Organism: Homo sapiens
Source: Enrichr library CellMarker Augmented 2021
Set type: marker genes of a cell type
Resource: http://biocc.hrbmu.edu.cn/CellMarker/

Genes (100):
ADORA3 AIF1 AOAH AQP9 C1orf162 C1QA C1QB C1QC C3AR1 C5AR1 CCR1 CCR5 CD14 CD163 CD209 CD300E CD300LF CD4 CD84 CD86 CD93 CLEC10A CLEC12A CLEC4E CLEC5A
CLEC7A CMKLR1 CR1 CSF1R CSF3R CTSS CYBB CYTH4 F13A1 FCER1G FCGR2A FCGR2B FCGR2C FCGR3A FCN1 FGD2 FGL2 FGR FOLR2 FPR1 FPR3 GIMAP4 GIMAP5 GIMAP8 GPR34
HAVCR2 HCK HK3 HLA-DRA IGSF6 IL10RA ITGAM ITGAX JAML LAIR1 LCP2 LILRA1 LILRB1 LILRB2 LILRB4 LILRB5 LRRC25 LST1 LY86 LYZ MARCO MNDA MPEG1 MRC1 MS4A14
MS4A4A MS4A6A MS4A7 MSR1 MYO1F NFAM1 NPL P2RY13 PECAM1 PTPRC RNASE6 SIGLEC1 SIGLEC7 SIGLEC9 SLA SLC11A1 SPI1 STAB1 TLR2 TLR7 TLR8 TMEM176A TMEM176B TYROBP VSIG4

Set: Kupffer cell:Fetal Liver
